Limb-mammary syndrome
Homo sapiens, Enrichr library Rare Diseases AutoRIF ARCHS4 Predictions

Set type: genes associated with a disease
Resource: https://amp.pharm.mssm.edu/geneshot/

Genes (200):
ESRP1 HDLBP NECTIN2 LAMB3 MYOF SLC9A1 LAMB2 DSC2 C22orf23 PHLDA3 PLCB3 A4GALT EPHB4 RRBP1 PRSS8 EXT1 ABCA12 SERPINB5 MARVELD1 KRT15 NIBAN2 CLDN1 CDHR1 ITGB1 PIK3R2
GRHL3 GPC1 FAT2 MDFI UPF1 KRT5 NDST1 KLK5 PKP3 PTPRU DLG5 FERMT1 PNLIPRP3 FBLIM1 FGFR3 CHPF RAB25 SNX33 MYO1B CDC42BPB IGSF3 NXN TEAD2 SERPINB13 ZDHHC5
BCAR1 ITGB5 DSG3 AGRN ZNF750 DAB2IP FKBP10 F11R SACK1G LSR NECTIN1 ESRP2 MAP3K6 GJB6 LYPD3 SH3BP4 TENT5B SH3PXD2B KRT6A PCDH1 HSPB1 CAMSAP3 LARGE2 ZC3H7B GJB5
LMNB2 NOTCH3 SDC1 ACTN4 GJB3 ICMT CLCA2 CRYBG2 GPR87 IRS1 CAPN1 PROM2 HAS3 SLC12A4 TMEM132A APP LOXL2 VAV2 SFN YAP1 SPINT1 KLRG2 TRIM29 COL18A1 EIF4G1
PLXNA1 NLRP2 OSMR LAMC1 PYGB CERS3 LAMC2 SEC61A1 KLF5 CD151 PLXNB1 ERF JPT2 PTK7 LAD1 NACC1 ALPG TEAD3 DVL3 SHC1 SELENON JUP PPP1R13L KRT14 CAPNS2
RHBDF1 TMEM184B DSG1 CDC42EP1 PKP1 LAMA5 KHSRP DSC3 P4HB CELSR1 ADGRF4 IFFO2 FGFR1 LAMB1 FLNB COL17A1 GJB2 MRC2 SURF4 PERP TNS4 NHSL3 CEP170B CTNND1 KRT17
TACSTD2 SLC39A7 FSCN1 COL7A1 SCRIB HR RAD23B ARSI ANXA8L1 DNMT3L DSP MYO1C CTNNA1 LLGL1 CD276 FN1 AJUBA ARHGEF16 ACTN1 NFE2L1 DDR1 RARG DAG1 NLRP7 SEMA3F
EPS8L2 PXDN CDC42BPG BCL9L CNOT12 ANXA8 PLXNB2 GIPC1 IRF6 CDH1 PTPRK KIRREL1 SACK1H MICALL1 CDH3 TRAF4 GPR107 SERINC2 KRT6B GANAB TRIM28 ABL1 AP3D1 SERPINH1 HYOU1
